Organism: Homo sapiens
Source: miEAA, HMDD precursor

microRNAs (301):
hsa-mir-99a, hsa-mir-1303, hsa-mir-20a, hsa-mir-513c, hsa-mir-199a-1, hsa-mir-145, hsa-mir-374a, hsa-mir-661, hsa-mir-101-2, hsa-mir-542, hsa-mir-197, hsa-mir-495, hsa-mir-199b, hsa-mir-133a-2, hsa-mir-590, hsa-mir-486-1, hsa-mir-132, hsa-mir-5590, hsa-mir-296, hsa-mir-29c, hsa-mir-200b, hsa-mir-20b, hsa-mir-517a, hsa-let-7a-2, hsa-mir-141,
hsa-mir-630, hsa-mir-32, hsa-mir-494, hsa-mir-592, hsa-mir-545, hsa-mir-337, hsa-mir-198, hsa-mir-371a, hsa-mir-375, hsa-mir-302d, hsa-mir-21, hsa-mir-34c, hsa-mir-26b, hsa-mir-513a-1, hsa-mir-196a-1, hsa-mir-200a, hsa-mir-508, hsa-mir-627, hsa-mir-93, hsa-mir-191, hsa-let-7a-5p, hsa-mir-107, hsa-mir-139, hsa-mir-377, hsa-mir-370,
hsa-mir-19a, hsa-mir-4697, hsa-mir-9-2, hsa-mir-433, hsa-mir-543, hsa-mir-30c-1, hsa-mir-658, hsa-mir-218-2, hsa-mir-181a-2, hsa-mir-16-2, hsa-mir-520a, hsa-mir-515-1, hsa-mir-652, hsa-let-7f-1, hsa-mir-4496, hsa-mir-106a, hsa-mir-340, hsa-mir-448, hsa-mir-675, hsa-mir-429, hsa-mir-181b-2, hsa-mir-151b, hsa-mir-148a, hsa-mir-4455, hsa-mir-300,
hsa-mir-135a-2, hsa-mir-874, hsa-mir-4739, hsa-mir-519a-1, hsa-mir-610, hsa-mir-9-3, hsa-mir-146a, hsa-mir-421, hsa-mir-425, hsa-mir-133b, hsa-mir-409, hsa-mir-570, hsa-mir-186, hsa-mir-544b, hsa-mir-320a, hsa-mir-4732, hsa-mir-573, hsa-mir-518f, hsa-mir-196b, hsa-mir-134, hsa-mir-335, hsa-mir-152, hsa-mir-601, hsa-mir-4758, hsa-mir-95,
hsa-mir-195, hsa-mir-224, hsa-mir-302b, hsa-mir-374b, hsa-mir-302c, hsa-let-7f-2, hsa-mir-148b, hsa-mir-488, hsa-mir-125b-2, hsa-mir-487b, hsa-mir-519e, hsa-mir-22, hsa-mir-301a, hsa-mir-218-1, hsa-mir-25, hsa-mir-155, hsa-mir-577, hsa-mir-516b-1, hsa-mir-372, hsa-mir-9-1, hsa-mir-1294, hsa-mir-183, hsa-mir-604, hsa-mir-4317, hsa-mir-551a,
hsa-mir-212, hsa-mir-182, hsa-mir-551b, hsa-mir-5003, hsa-mir-302e, hsa-mir-491, hsa-mir-210, hsa-mir-130b, hsa-mir-640, hsa-mir-449c, hsa-mir-519c, hsa-mir-625, hsa-mir-516a-1, hsa-mir-185, hsa-mir-1-1, hsa-mir-181c, hsa-mir-7-1, hsa-mir-96, hsa-mir-499a, hsa-mir-221, hsa-mir-760, hsa-mir-200c, hsa-mir-506, hsa-mir-520c, hsa-let-7b,
hsa-mir-15b, hsa-mir-10a, hsa-mir-181b-1, hsa-mir-6852, hsa-mir-187, hsa-mir-149, hsa-mir-30c-2, hsa-mir-376c, hsa-mir-940, hsa-mir-196a-2, hsa-mir-203a, hsa-mir-204, hsa-mir-373, hsa-mir-194-2, hsa-mir-505, hsa-mir-124-1, hsa-mir-761, hsa-mir-126, hsa-mir-29a, hsa-mir-338, hsa-mir-1271, hsa-let-7g, hsa-mir-30e, hsa-mir-7-2, hsa-mir-129-1,
hsa-mir-938, hsa-mir-7-3, hsa-mir-124-3, hsa-mir-516b-2, hsa-mir-1207, hsa-mir-101-1, hsa-mir-595, hsa-mir-184, hsa-mir-616, hsa-mir-410, hsa-mir-92a-1, hsa-mir-103a-2, hsa-mir-142, hsa-mir-193a, hsa-mir-519a-2, hsa-mir-27a, hsa-mir-638, hsa-mir-574, hsa-mir-19b-1, hsa-mir-526a-1, hsa-mir-137, hsa-mir-99b, hsa-mir-591, hsa-mir-223, hsa-mir-331,
hsa-mir-622, hsa-mir-23a, hsa-mir-504, hsa-mir-422a, hsa-mir-513b, hsa-mir-16-1, hsa-mir-1266, hsa-mir-30a, hsa-mir-128-1, hsa-mir-24-1, hsa-mir-1182, hsa-mir-302a, hsa-mir-342, hsa-mir-34a, hsa-mir-362, hsa-mir-122, hsa-mir-144, hsa-mir-127, hsa-mir-423, hsa-mir-449a, hsa-mir-128-2, hsa-mir-129-2, hsa-mir-515-2, hsa-mir-624, hsa-mir-501,
hsa-mir-202, hsa-mir-24-2, hsa-mir-302f, hsa-mir-222, hsa-mir-33b, hsa-mir-15a, hsa-mir-520d, hsa-mir-192, hsa-mir-100, hsa-mir-208a, hsa-mir-328, hsa-mir-516a-2, hsa-mir-206, hsa-mir-10b, hsa-mir-23b, hsa-mir-524, hsa-mir-613, hsa-mir-1228, hsa-mir-18b, hsa-mir-150, hsa-mir-27b, hsa-mir-513a-2, hsa-mir-361, hsa-mir-130a, hsa-mir-503,
hsa-mir-544a, hsa-mir-30b, hsa-mir-124-2, hsa-let-7i, hsa-mir-378a, hsa-mir-629, hsa-mir-34b, hsa-mir-326, hsa-mir-146b, hsa-mir-194-1, hsa-mir-214, hsa-mir-106b, hsa-mir-125b-1, hsa-mir-28, hsa-mir-135b, hsa-mir-217, hsa-mir-451a, hsa-mir-589, hsa-let-7a-1, hsa-mir-484, hsa-mir-17, hsa-mir-1-2, hsa-mir-744, hsa-mir-1234, hsa-mir-500a,
hsa-mir-143, hsa-mir-367, hsa-mir-31, hsa-mir-455, hsa-mir-526a-2, hsa-mir-18a, hsa-mir-193b, hsa-mir-103a-1, hsa-mir-363, hsa-mir-92b, hsa-mir-26a-1, hsa-mir-205, hsa-mir-497, hsa-let-7a-3, hsa-mir-650, hsa-mir-449b, hsa-mir-151a, hsa-mir-135a-1, hsa-mir-125a, hsa-mir-600, hsa-mir-605, hsa-mir-199a-2, hsa-mir-140, hsa-mir-219a-1, hsa-mir-154,
hsa-mir-215

microRNA set: Gastric Neoplasms
